Compound: PD011674
Species: Homo sapiens
Database: Probes & Drugs

Targets (7):
- HIF1A (hypoxia inducible factor 1 subunit alpha): biochemical pActivity 5.4
- CYP1A2 (cytochrome P450 family 1 subfamily A member 2): biochemical pActivity 5.1
- ALDH1A1 (aldehyde dehydrogenase 1 family member A1): biochemical pActivity 5.4
- CYP2C19 (cytochrome P450 family 2 subfamily C member 19): biochemical pActivity 5.5
- CYP2C9 (cytochrome P450 family 2 subfamily C member 9): biochemical pActivity 5.5
- CYP3A4 (cytochrome P450 family 3 subfamily A member 4): biochemical pActivity 5.6
- PTPN11 (protein tyrosine phosphatase non-receptor type 11): biochemical pActivity 4.9
